Gene list: lineage variant
Species: Caenorhabditis elegans
Database: WormEnrichr library Phenotype AutoRIF Predicted zscore
Set type: genes predicted for the term from their co-expression with genes already linked to it

Genes (200):
unc-84, ulp-2, hrpa-1, cyb-1, sur-2, tres-1, K09E9.3, tba-1, nasp-2, F16B12.6, sdc-1, snfc-5, wdr-5.1, rsp-2, K05C4.7, mcm-7, pcn-1, F52D10.2, aly-3, hda-1, penr-1, chd-3, ani-1, pbrm-1, hsr-9,
lin-53, capg-2, mob-4, coh-1, mis-12, lex-1, mei-1, F10E9.3, lin-54, lsd-1, isw-1, swan-1, nrd-1, F28H6.4, atg-16.1, bub-3, eaf-1, efl-1, ska-1, ccf-1, mcm-4, cyb-3, flh-1, sam-4, ced-9,
tyms-1, swsn-2.2, swsn-6, fzy-1, skp-1, bet-2, fld-1, bra-2, rif-1.1, rnr-1, mdt-8, rnp-5, C17E4.20, pola-1, ceh-83, cdc-25.2, rnp-4, C35E7.5, tba-2, ung-1, tlk-1, F12F6.1, asd-1, trcs-2, cdk-4,
C02B10.4, adr-1, cam-1, F54D5.5, bath-42, lin-65, ZK484.3, icp-1, citk-1, npp-8, zen-4, baz-2, pqn-65, emb-5, peli-1, cdh-4, sut-6, pabp-2, swsn-1, amx-1, E02D9.1, swsn-4, cdk-1, dnj-23, cht-1,
cec-8, T05H4.11, ham-3, C04A11.2, F25H2.4, T26C12.3, tost-1, ccr-4, EEED8.15, mig-14, cdt-1, C01G6.3, paa-1, ubc-3, ebax-1, mec-8, top-1, phf-10, ZK154.5, src-1, meg-3, F33D11.10, lido-9, mtm-3, cec-5,
mes-4, hel-1, lag-1, T09B4.5, spat-1, snrp-27, dscc-1, dsh-2, lin-35, phf-15, F33H2.3, hrpr-1, eelo-1, Y37E11AL.3, act-2, lmn-1, mcd-1, pap-1, kle-2, tbb-1, hlh-2, cdc-5L, pkn-1, cya-1, dpff-1,
nrde-3, vps-72, T19H12.2, unc-37, epg-2, his-72, cyk-4, cdl-1, rtfo-1, erh-2, rsp-6, grp-1, attf-2, nfya-1, mdf-2, set-1, smo-1, hrpf-2, sur-6, swsn-7, ran-1, mrg-1, inx-3, pig-1, R09F10.3,
mcm-3, pen-2, alg-2, panl-3, chdp-1, C47E8.4, top-2, swsn-9, cfim-2, hmg-1.2, hcp-6, sup-17, sor-1, let-418, ZK1053.4, prp-19, taf-12, jmjd-2, ergo-1, capg-1, met-1, sex-1, tam-1, gei-4, C39B5.2
